Organism: Danio rerio
Source: Gene Ontology annotations
Aspect: biological process
Evidence codes: IGI genetic interaction; IMP mutant phenotype

Genes annotated directly (7):
- fzd3a (frizzled class receptor 3a): acts upstream of or within, IMP PMID:17079269
- gli1 (GLI family zinc finger 1): acts upstream of or within, IMP PMID:10331983
- hdac1 (histone deacetylase 1): acts upstream of or within, IMP PMID:17716875
- hoxb1a (homeobox B1a): acts upstream of or within, IMP PMID:24902847
- prickle1b (prickle homolog 1b): acts upstream of or within, IMP PMID:17651720; IMP PMID:25769695
- rest (RE1-silencing transcription factor): acts upstream of or within, IGI with srrm4 PMID:25769695; IMP PMID:25769695
- srrm4 (serine/arginine repetitive matrix 4): acts upstream of or within, IGI with rest PMID:25769695

GO term: facial nucleus development
The process whose specific outcome is the progression of the facial nucleus over time, from its formation to the mature structure.
Identifier: GO:0021754
Parent terms: is a neural nucleus development; part of pons development
